# Sclerosing Cholangitis, Neonatal

Organism: Homo sapiens
Source: Harmonizome dataset DisGeNET Gene-Disease Associations
Set type: disease
Association: gene-disease associations curated from genetic association studies
Measurement: genetic association by data aggregation from genome-wide association and other genetic association studies

Genes (36):
ACAD8 AHSA1 AIMP2 BDNF CCR9 CLDN1 CLDN7 CRK CXCL12 DCDC2 DUSP6 ENO2 EPO FGF2 FOXP3 FURIN GFAP GMNC GPR55 GRAP2 IL18 IL1B MAPK1 MAPK14 MCAM
MSC MYCL NOG NUP153 PAX6 POLDIP2 PTPRC RNF19A SOX1 TH VIM

Link: https://www.disgenet.org/browser/0/1/0/C4479344
